decreased circulating carnitine level
Mus musculus, Mouse Genome Informatics, Mammalian Phenotype annotations of single-gene genotypes

lower than normal blood concentration of this quaternary ammonium amino acid derivative involved in transport of fatty acids across the mitochondrial membrane

Identifier: MP:0003978
Synonyms: reduced circulating carnitine level
Parent terms: is a abnormal circulating carnitine level; is a decreased circulating amino acid level; is a decreased amino acid betaine level

Genes whose perturbation gives this phenotype (9):
- Lmna (lamin A): Lmna<Gt(S7-1F1)Sor>/Lmna<Gt(S7-1F1)Sor> PMID:21818413
- Acads (acyl-Coenzyme A dehydrogenase, short chain): Acads<del-J>/Acads<del-J> PMID:2919115
- Tmlhe (trimethyllysine hydroxylase, epsilon): Tmlhe<em1Plaa>/Tmlhe<em1Plaa> PMID:34728372
- Hadha (hydroxyacyl-CoA dehydrogenase trifunctional multienzyme complex subunit alpha): Hadha<tm1Jib>/Hadha<tm1Jib> PMID:11390422
- Cltrn (collectrin, amino acid transport regulator): Cltrn<tm1Thu>/Y PMID:19246514
- Adck2 (aarF domain containing kinase 2): Adck2<tm1(KOMP)Vlcg>/Adck2<+> PMID:31480808
- Slc22a5 (solute carrier family 22 (organic cation transporter), member 5): Slc22a5<jvs>/Slc22a5<jvs> PMID:8155735
- Slc25a32 (solute carrier family 25, member 32): Slc25a32<em2Liliu>/Slc25a32<em2Liliu> PMID:35727412; Slc25a32<em1Liliu>/Slc25a32<em2Liliu> PMID:35727412; Slc25a32<em3Liliu>/Slc25a32<em3Liliu> PMID:35727412
- Acad8 (acyl-Coenzyme A dehydrogenase family, member 8): Acad8<m1Ytc>/Acad8<m1Ytc> PMID:21659959
